Organism: Escherichia coli K-12 MG1655
Source: iModulonDB, dataset precise815
Method: independent component analysis of an RNA expression compendium
Expression variance explained: 0.48%

Member genes:
- glsA (b0485): glutaminase 1 [Amino acid transport and metabolism]
- ybaT (b0486): putative transporter YbaT [Amino acid transport and metabolism]
- rcsB (b2217): DNA-binding transcriptional activator RcsB [Transcription]
- slp (b3506): starvation lipoprotein [Cell wall/membrane/envelope biogenesis]
- dctR (b3507): putative DNA-binding transcriptional regulator DctR [Transcription]
- mdtE (b3513): multidrug efflux pump membrane fusion protein MdtE [Cell wall/membrane/envelope biogenesis]
- mdtF (b3514): multidrug efflux pump RND permease MdtF [Defense mechanisms]
- gadW (b3515): DNA-binding transcriptional dual regulator GadW [Transcription]
- gadX (b3516): DNA-binding transcriptional dual regulator GadX [Transcription]

iModulon: GadEXW iModulon
Regulator: GadE or GadX or GadW
Category: Redox Stress
Overlap with the known regulon: precision 67%, recall 30%
